carbohydrate metabolic disorder
Rattus norvegicus, Rat Genome Database disease ontology annotations

An inherited metabolic disorder that affect the catabolism and anabolism of carbohydrates.

Identifier: DOID:2978
Synonyms: carbohydrate metabolism, inborn error; carbohydrate metabolism, inborn errors; disorder of carbohydrate transport and metabolism; inborn carbohydrate metabolism disorder; inborn errors of carbohydrate metabolism
Parent terms: is a inherited metabolic disorder
Child terms with annotated genes: PHGDH deficiency (1); glycogen metabolism disorder (39); Ogden syndrome (1); glycerol kinase deficiency (1); congenital disorder of deglycosylation (3); isolated glycolic aciduria (1); pentosuria (1); D-glyceric aciduria (1); congenital sucrase-isomaltase deficiency (1); congenital lactase deficiency (1); lactose intolerance (14); mucopolysaccharidosis (27); fucosidosis (2); glucosephosphate dehydrogenase deficiency (8); primary hyperoxaluria (5); glycoproteinosis (9); pyruvate decarboxylase deficiency (8); pyruvate carboxylase deficiency disease (2); glucose metabolism disease (1642); fructose-1,6-bisphosphatase deficiency (2); congenital disorder of glycosylation (79); multiple carboxylase deficiency (3); Transaldolase Deficiency (1); Fructose Metabolism, Inborn Errors (4); Trehalase Deficiency (1); Pyruvate Metabolism, Inborn Errors (74); Phosphoenolpyruvate Carboxykinase Deficiency (2); Mannosidase Deficiency Diseases (3); Ribose 5-Phosphate Isomerase Deficiency (1); galactosemia (10)
Further genes annotated only to more specific terms: 1830
Evidence codes: ISO sequence orthology

Genes annotated directly (11):
- Acat1 (acetyl-CoA acetyltransferase 1): ISO PMID:7617578
- Idua (alpha-L-iduronidase): ISO from ClinVar PMID:11735025
- Khk (ketohexokinase): ISO PMID:29534502
- Mpi (mannose phosphate isomerase): ISO PMID:9525984
- Naa15 (N(alpha)-acetyltransferase 15, NatA auxiliary subunit): ISO from ClinVar PMID:25741868
- Nmnat1 (nicotinamide nucleotide adenylyltransferase 1): ISO from ClinVar PMID:20301475
- Oxct1 (3-oxoacid CoA transferase 1): ISO PMID:8844009
- Prkag3 (protein kinase AMP-activated non-catalytic subunit gamma 3): ISO from CTD PMID:10818001
- Sgsh (N-sulfoglucosamine sulfohydrolase): ISO from ClinVar PMID:25741868
- Taldo1 (transaldolase 1): ISO PMID:11283793
- Tpi1 (triosephosphate isomerase 1): ISO PMID:9338582
